Gene list: UGDH-AS1
Species: Homo sapiens
Database: Enrichr library lncHUB lncRNA Co-Expression
Set type: genes whose expression correlates most with the named gene across public RNA-seq samples
Resource: https://amp.pharm.mssm.edu/lnchub/

Genes (100):
- APH1B (aph-1B gamma-secretase subunit)
- APOOL (apolipoprotein O like)
- ARHGAP6 (Rho GTPase activating protein 6)
- AUH (AU RNA binding methylglutaconyl-CoA hydratase)
- BBOF1 (basal body orientation factor 1)
- BBS1 (Bardet-Biedl syndrome 1)
- BCKDHB (branched chain keto acid dehydrogenase E1 subunit beta)
- BLTP1 (bridge-like lipid transfer protein family member 1)
- BORCS7 (BLOC-1 related complex subunit 7)
- BTD (biotinidase)
- C11orf71 (chromosome 11 open reading frame 71)
- C16orf46 (chromosome 16 open reading frame 46)
- CARF (calcium responsive transcription factor)
- CBR4 (carbonyl reductase 4)
- CCDC110 (coiled-coil domain containing 110)
- CCDC121 (coiled-coil domain containing 121)
- CCDC149 (coiled-coil domain containing 149)
- CDNF (cerebral dopamine neurotrophic factor)
- CIPC (CLOCK interacting pacemaker)
- COQ7 (coenzyme Q7, hydroxylase)
- CPEB3 (cytoplasmic polyadenylation element binding protein 3)
- CUX2 (cut like homeobox 2)
- DBT (dihydrolipoamide branched chain transacylase E2)
- DCAF11 (DDB1 and CUL4 associated factor 11)
- DET1 (DET1 partner of COP1 E3 ubiquitin ligase)
- DMXL1 (Dmx like 1)
- ELAC1 (elaC ribonuclease Z 1)
- EPM2AIP1 (EPM2A interacting protein 1)
- ERGIC1 (endoplasmic reticulum-golgi intermediate compartment 1)
- FAM47E (family with sequence similarity 47 member E)
- FAN1 (FANCD2 and FANCI associated nuclease 1)
- FBXL4 (F-box and leucine rich repeat protein 4)
- FBXO25 (F-box protein 25)
- GOLM2 (golgi membrane protein 2)
- GTF2IRD2 (GTF2I repeat domain containing 2)
- GTF2IRD2B (GTF2I repeat domain containing 2B)
- INCA1 (inhibitor of CDK, cyclin A1 interacting protein 1)
- IVD (isovaleryl-CoA dehydrogenase)
- KCTD18 (potassium channel tetramerization domain containing 18)
- KIAA0319L (KIAA0319 like)
- KLHDC1 (kelch domain containing 1)
- KLHL27 (kelch like family member 27)
- KLK3 (kallikrein related peptidase 3)
- MAML3 (mastermind like transcriptional coactivator 3)
- MIGA1 (mitoguardin 1)
- MTHFD2L (methylenetetrahydrofolate dehydrogenase (NADP+ dependent) 2 like)
- NICN1 (nicolin 1, tubulin polyglutamylase complex subunit)
- NUDT12 (nudix hydrolase 12)
- NUDT9 (nudix hydrolase 9)
- PALS1 (protein associated with LIN7 1, MAGUK p55 family member)
- PCNX4 (pecanex 4)
- PEX12 (peroxisomal biogenesis factor 12)
- PHKB (phosphorylase kinase regulatory subunit beta)
- PHOSPHO2 (phosphatase, orphan 2)
- PIGH (phosphatidylinositol glycan anchor biosynthesis class H)
- PIGV (phosphatidylinositol glycan anchor biosynthesis class V)
- PLA2G12A (phospholipase A2 group XIIA)
- PNPLA7 (patatin like domain 7, lysophospholipase)
- POLI (DNA polymerase iota)
- PPM1A (protein phosphatase, Mg2+/Mn2+ dependent 1A)
- PRKD1 (protein kinase D1)
- PTGR2 (prostaglandin reductase 2)
- PURA (purine rich element binding protein A)
- RNF185 (ring finger protein 185)
- RUSF1 (RUS family member 1)
- RWDD2A (RWD domain containing 2A)
- SBF2 (SET binding factor 2)
- SEC22C (SEC22 homolog C, vesicle trafficking protein)
- SEL1L (SEL1L adaptor subunit of SYVN1 ubiquitin ligase)
- SENP8 (SUMO peptidase family member, NEDD8 specific)
- SERINC4 (serine incorporator 4)
- SLC30A9 (solute carrier family 30 member 9)
- SMAD4 (SMAD family member 4)
- SMIM14 (small integral membrane protein 14)
- SORD (sorbitol dehydrogenase)
- STEAP2 (STEAP2 metalloreductase)
- SYNJ2BP (synaptojanin 2 binding protein)
- TADA2B (transcriptional adaptor 2B)
- TBCK (TBC1 domain containing kinase)
- TCTA (T cell leukemia translocation altered)
- THAP6 (THAP domain containing 6)
- TIGD6 (tigger transposable element derived 6)
- TMEM184C (transmembrane protein 184C)
- TMEM192 (transmembrane protein 192)
- TRIM68 (tripartite motif containing 68)
- TXNDC16 (thioredoxin domain containing 16)
- UMAD1 (UBAP1-MVB12-associated (UMA) domain containing 1)
- WDR31 (WD repeat domain 31)
- ZBED11 (zinc finger BED-type containing 11)
- ZBTB10 (zinc finger and BTB domain containing 10)
- ZC3H6 (zinc finger CCCH-type containing 6)
- ZCWPW2 (zinc finger CW-type and PWWP domain containing 2)
- ZNF132 (zinc finger protein 132)
- ZNF350 (zinc finger protein 350)
- ZNF429 (zinc finger protein 429)
- ZNF599 (zinc finger protein 599)
- ZNF615 (zinc finger protein 615)
- ZNF680 (zinc finger protein 680)
- ZNF717 (zinc finger protein 717)
- ZNF844 (zinc finger protein 844)
